DEOXYVASICINONE
Homo sapiens, Harmonizome dataset DGIdb Drug Targets 2026

Link: https://dgidb.org/results?searchType=drug&searchTerms=DEOXYVASICINONE
Set type: drug
Association: protein-drug associations by data aggregation and curation
Measurement: association by data aggregation

Genes (11):
- HKDC1 (hexokinase domain containing 1)
- L3MBTL1 (L3MBTL histone methyl-lysine binding protein 1)
- TDP1 (tyrosyl-DNA phosphodiesterase 1)
- WRN (WRN RecQ like helicase)
- ALOX15 (arachidonate 15-lipoxygenase)
- POLI (DNA polymerase iota)
- KDM4E (lysine demethylase 4E)
- BAZ2B (bromodomain adjacent to zinc finger domain 2B)
- IDH1 (isocitrate dehydrogenase (NADP(+)) 1)
- KDM4A (lysine demethylase 4A)
- CYP1A2 (cytochrome P450 family 1 subfamily A member 2)
